# opioid receptor binding

Organism: Gallus gallus
Source: Gene Ontology annotations
Aspect: molecular function
Evidence codes: IBA biological aspect of ancestor; IEA electronic annotation

Binding to an opioid receptor.

Genes annotated directly (4):
- NPFFR2 (neuropeptide FF receptor 2): enables, IEA
- PDYN (prodynorphin): enables, IBA
- PENK (proenkephalin): enables, IBA
- PNOC (prepronociceptin): enables, IBA

Identifier: GO:0031628
Parent terms: is a G protein-coupled receptor binding
